GO term: ventricular cardiac myofibril assembly
Species: Homo sapiens
Database: Gene Ontology annotations
Description: The process whose specific outcome is the progression of the ventricular cardiac myofibril over time, from its formation to the mature structure. A cardiac myofibril is a myofibril specific to cardiac muscle cells.
Identifier: GO:0055005
Synonyms: ventricular heart myofibril development
Parent terms: is a cardiac myofibril assembly; part of ventricular cardiac muscle cell development
Aspect: biological process
Evidence codes: IEA electronic annotation; ISS sequence or structural similarity

Genes annotated directly (1):
- PROX1 (prospero homeobox 1): involved in, ISS; IEA
